P2RY11
Homo sapiens, Harmonizome dataset Pathway Commons Protein-Protein Interactions

purinergic receptor P2Y, G-protein coupled, 11. The product of this gene belongs to the family of G-protein coupled receptors. This family has several receptor subtypes with different pharmacological selectivity, which overlaps in some cases, for various adenosine and uridine nucleotides. This receptor is coupled to the stimulation of the phosphoinositide and adenylyl cyclase pathways and behaves as a selective purinoceptor. Naturally occuring read-through transcripts, resulting from intergenic splicing between this gene and an immediately upstream gene (PPAN, encoding peter pan homolog), have been found. The PPAN-P2RY11 read-through mRNA is ubiquitously expressed and encodes a fusion protein that shares identity with each individual gene product. [provided by RefSeq, Jul 2008] (NCBI Entrez Gene Database, 5032)

Link: http://www.ncbi.nlm.nih.gov/gene/5032
Set type: interacting protein
Association: protein-protein associations from low-throughput or high-throughput protein-protein interaction data
Measurement: association by data aggregation

Genes (1):
TMED2
